Organism: Mus musculus
Source: miRecords validated targets

Validated targets (2):
- Elovl7 (ELOVL fatty acid elongase 7): PMID 20035504
- Enpp6 (ectonucleotide pyrophosphatase/phosphodiesterase 6): PMID 20035504

microRNA: mmu-miR-219
